Transcription factor: TFAP2C (transcription factor AP-2 gamma)
Species: Homo sapiens
Database: ChEA3 tissue library, lymphatic
Content: genes co-expressed with the factor in samples of this tissue

Co-expressed genes (300):
PPP1R14C, SGPL1, EHF, RP11-507K12.1, SLC44A4, MTCO2P12, FOLR1, ATP6V1B1, SCNN1A, EPCAM, ESRP1, UPK3B, MUC1, CCDC6, PRR15, KLK5, PROM2, NECTIN4, SLC52A3, SPINT1, FAM3B, RP11-350D17.3, TMC4, STK35, RPL31P20,
CBLC, KLF5, RP13-644M16.5, ELF3, VTCN1, PCDHA11, SMIM22, AOC1, PROM1, FUT3, AC005033.6, DSG2, MSLN, ZNF663P, ZBTB7C, MYO5B, KLK8, CLDN4, WNT7B, MUC16, CP, SLC34A2, SCGB1D2, SLC9A2, NHS,
PLS1, MTCO1P12, SCGB2A1, KLK6, CXCL17, TMPRSS4, PDZK1IP1, MAGEA11, RARRES1, CTC-447K7.1, ERBB3, GRHL2, GLOD5, UPK2, GOLGB1, ABCA12, PCDHA12, PKP2, GABRP, FXYD3, VGLL1, GRHL3, RAB25, KLK7, ACKR2,
ITGB8, FGFR2, ITGB6, GRAMD2A, CNKSR1, GAREM1, ATP7B, MMP7, CD24, SAMD12, MAP7, LAMC2, SH2D4A, PHACTR3, SULT2B1, CDH6, DLG5, CDS1, WFDC2, S100A2, PRSS22, C6orf132, RHBDL2, KRT19, RP5-862P8.2,
CLIC6, ESR1, NEO1, INAVA, RP4-700A9.1, EMX2, ATP1A1, RP11-351I24.3, NET1, HS6ST3, CLINT1, APOL1, SIX4, HDAC1P1, XDH, DSP, ADGRF1, USP9X, C1orf226, FAM110C, PCDHB8, RHPN2, GRB7, PIK3CB, MARVELD3,
FAT1, WWC1, RP11-927P21.12, ARHGAP32, RP5-926E3.1, EVPL, PLEKHS1, PARD6B, PRR15L, SPINT2, PTPRU, NEBL, TFCP2L1, SUSD4, CAPN13, NUS1P2, PCDHB13, CTD-2287O16.1, ST6GALNAC1, AP1M2, CMTM4, ELF5, NF1, ST6GALNAC5, MMP20,
TMED10, RP3-389A20.5, IGLJ2, PRKCI, IGFL1P1, PPM1H, SLC11A2, SERPINB5, RSPO4, C19orf33, EPHB3, FHIP1A, MAL2, SUSD2, MUC20, GNAS, XAGE2, BASP1P1, PPP2R3A, NDP, FBXO32, GJB3, LYPD2, GMNC, SLC25A3P1,
BTF3L4P1, ZNRF3, MSR1, TMEM45B, MTND1P21, MAGEC1, CXADR, TSPAN1, ARHGAP8, HAPLN1, CTAGE3P, GPRC5A, LCN2, SACK1H, WT1, LYPLA2P3, ZNF840P, PPP1R1B, EPS8L1, PI3, UPK1B, RP11-740N7.3, NDUFS5P1, PIGR, CLEC5A,
RP11-424M22.1, CIMAP3, SLPI, C6orf15, VN1R21P, RP11-545A16.3, CDH16, AHCYL1, SLC5A1, TOX3, CDH12, LDLRAD1, CEACAM5, ERBB2, FERMT1, OVOL2, IGLV2-14, AQP5, MDH1B, ZNF93, RP11-274J7.3, B3GNT3, GCNT3, HACD2, KRT80,
TRPS1, CLDN10, CLDN3, PAK6, CD2AP, RP11-312A15.1, PCDHAC1, MUC4, KLK11, KCNK1, YBX1P7, KB-1562D12.2, PGCKA1, ACP3, SLC6A14, SERPINB11, ZC3H14, HOXB9, DMKN, CEACAM7, OLR1, AF186192.5, RP11-175B9.3, CEACAM6, TTC3,
SERPINB3, KRT18, DUOXA1, STAU1, SGPP2, KIAA1671, BICDL2, CPM, PRIMA1, IGFBP3, LYZL1, FTH1P5, FOXR1, TNFRSF21, SERPINB4, RP11-428P16.2, PATJ, NCCRP1, SCEL, AC002075.3, CLDN7, AC000041.8, TFRC, SAMD15, ERMP1,
MIEN1, RP11-184J23.2, LAPTM4B, AFF4, SCGB1A1, LYPD6B, BPIFA1, NPFFR1, IDH1, DSC2, OR51H2P, AC013410.2, IGKV2D-28, CTB-95D12.1, A2ML1, CDH1, AMY1C, RP11-691F15.1, TTC3P1, SPAG11B, PGAP3, SACK1B, NHSL3, PIK3R3, PRUNE2
